formation of radial glial scaffolds
Mus musculus, Gene Ontology annotations

The formation of scaffolds from a radial glial cell. The scaffolds are used as a substrate for the radial migration of cells.

Identifier: GO:0021943
Parent terms: is a cell morphogenesis; part of hindbrain radial glia guided cell migration
Aspect: biological process
Evidence codes: IGI genetic interaction; IMP mutant phenotype; ISO sequence orthology

Genes annotated directly (5):
- Arl13b (ADP-ribosylation factor-like 13B): involved in, IMP PMID:23817546
- Flna (filamin, alpha): involved in, ISO
- Itgb1 (integrin beta 1 (fibronectin receptor beta)): acts upstream of or within, IMP (occurs in cerebral cortex) PMID:21185282
- Lef1 (lymphoid enhancer binding factor 1): acts upstream of or within, IGI with Lrp6 (occurs in forebrain) PMID:14715945
- Lrp6 (low density lipoprotein receptor-related protein 6): acts upstream of or within, IGI with Lef1 (occurs in forebrain) PMID:14715945
